# T-helper Cell Lineage Commitment (GO:0002295)

Organism: Homo sapiens
Source: Enrichr library GO Biological Process 2026
Set type: genes annotated to a Gene Ontology biological process
Resource: http://www.geneontology.org/

Genes (13):
STAT3, IL6ST, SOCS3, LY9, IL6R, ZFPM1, IRF4, SLAMF6, IL6, JAK1, SPN, BATF, TBX21
